Activation of APC/C and APC/C:Cdc20 mediated degradation of mitotic proteins
Homo sapiens, miEAA, miRPathDB Reactome mature

microRNAs (11):
- hsa-miR-653-5p
- hsa-miR-186-5p
- hsa-miR-331-3p
- hsa-miR-100-5p
- hsa-miR-92a-3p
- hsa-miR-615-3p
- hsa-miR-6730-5p
- hsa-miR-488-3p
- hsa-miR-651-3p
- hsa-miR-212-3p
- hsa-miR-324-5p
